Disease: Brugada ECG Pattern
Species: Homo sapiens
Database: DisGeNET, curated associations
UMLS: C1721096
Class: Finding

Associated genes (4):
- SCN1B (sodium voltage-gated channel beta subunit 1): score 0.30; CTD; 1 papers
- SCN5A (sodium voltage-gated channel alpha subunit 5): score 0.30; CTD; 16 papers
- SCN10A (sodium voltage-gated channel alpha subunit 10): score 0.30; CTD; 1 papers
- HEY2 (hes related family bHLH transcription factor with YRPW motif 2): score 0.30; CTD; 1 papers
